C-3 sterol dehydrogenase (C-4 sterol decarboxylase) activity (GO:0000252)
Homo sapiens, miEAA, GO Annotations indirect mature

microRNAs (1):
hsa-miR-193b-3p
